negative regulation of peroxisome proliferator activated receptor signaling pathway (GO:0035359)
Homo sapiens, miEAA, GO Annotations mature

microRNAs (1):
hsa-miR-34a-5p
